# Carcinoma, Small Cell

Organism: Homo sapiens
Source: Harmonizome dataset HuGE Navigator Gene-Phenotype Associations
Set type: phenotype
Association: gene-phenotype associations by automated GWAS curation
Measurement: genetic association by text-mining

Genes (62):
- IL1RN (interleukin 1 receptor antagonist)
- GSTP1 (glutathione S-transferase pi 1)
- EGFR (epidermal growth factor receptor)
- HLA-DRB3 (major histocompatibility complex, class II, DR beta 3)
- MGMT (O-6-methylguanine-DNA methyltransferase)
- CASP3 (caspase 3)
- TP73 (tumor protein p73)
- MPO (myeloperoxidase)
- TGFB1 (transforming growth factor beta 1)
- NAT2 (N-acetyltransferase 2)
- APC (APC regulator of Wnt signaling pathway)
- NAT1 (N-acetyltransferase 1)
- POLG2 (DNA polymerase gamma 2, accessory subunit)
- MTRR (5-methyltetrahydrofolate-homocysteine methyltransferase reductase)
- MTHFD1 (methylenetetrahydrofolate dehydrogenase, cyclohydrolase and formyltetrahydrofolate synthetase 1)
- FGFR4 (fibroblast growth factor receptor 4)
- MYCL (MYCL proto-oncogene, bHLH transcription factor)
- TRDMT1 (tRNA aspartic acid methyltransferase 1)
- CYP2D6 (cytochrome P450 family 2 subfamily D member 6 (gene/pseudogene))
- NQO1 (NAD(P)H quinone dehydrogenase 1)
- NUDT1 (nudix hydrolase 1)
- SFTPB (surfactant protein B)
- MLH3 (mutL homolog 3)
- MTHFR (methylenetetrahydrofolate reductase)
- LIG1 (DNA ligase 1)
- HLA-DRB1 (major histocompatibility complex, class II, DR beta 1)
- HLA-DQA1 (major histocompatibility complex, class II, DQ alpha 1)
- CYP3A5 (cytochrome P450 family 3 subfamily A member 5)
- MTR (5-methyltetrahydrofolate-homocysteine methyltransferase)
- GSTT1 (glutathione S-transferase theta 1)
- EPHX1 (epoxide hydrolase 1)
- FAS (Fas cell surface death receptor)
- HLA-B (major histocompatibility complex, class I, B)
- HLA-C (major histocompatibility complex, class I, C)
- ERCC4 (ERCC excision repair 4, endonuclease catalytic subunit)
- EGF (epidermal growth factor)
- POLK (DNA polymerase kappa)
- PMS1 (PMS1 homolog 1, mismatch repair system component)
- ERCC2 (ERCC excision repair 2, TFIIH core complex helicase subunit)
- RPA3 (replication protein A3)
- ERCC5 (ERCC excision repair 5, endonuclease)
- SEZ6L (seizure related 6 homolog like)
- ERCC3 (ERCC excision repair 3, TFIIH core complex helicase subunit)
- CYP1B1 (cytochrome P450 family 1 subfamily B member 1)
- HLA-A (major histocompatibility complex, class I, A)
- MMP1 (matrix metallopeptidase 1)
- GHR (growth hormone receptor)
- MBD4 (methyl-CpG binding domain 4, DNA glycosylase)
- CYP2A6 (cytochrome P450 family 2 subfamily A member 6)
- XRCC1 (X-ray repair cross complementing 1)
- HLA-DQB1 (major histocompatibility complex, class II, DQ beta 1)
- AHR (aryl hydrocarbon receptor)
- GSTA1 (glutathione S-transferase alpha 1)
- GSTM1 (glutathione S-transferase mu 1)
- RPA1 (replication protein A1)
- CYP1A1 (cytochrome P450 family 1 subfamily A member 1)
- ERCC1 (ERCC excision repair 1, endonuclease non-catalytic subunit)
- POLR2B (RNA polymerase II subunit B)
- CYP3A4 (cytochrome P450 family 3 subfamily A member 4)
- EXO1 (exonuclease 1)
- MSH3 (mutS homolog 3)
- LAPTM4B (lysosomal protein transmembrane 4 beta)
